Organism: Mus musculus
Source: MSigDB 2026.2.Mm, Mammalian Phenotype Ontology

Members (6):
B9d2, Cfap45, Pierce1, Rpgrip1l, Tcf7l2, Zic2

Set: MP_ABNORMAL_INFERIOR_VENA_CAVA_TOPOLOGY
abnormal position of the inferior vena cava
Exact source: MP:0020485
